Organism: Homo sapiens
Source: miEAA, miRTarBase mature

microRNAs (15):
hsa-miR-5582-3p, hsa-miR-548am-3p, hsa-miR-4790-3p, hsa-miR-548bb-3p, hsa-miR-548j-3p, hsa-miR-335-5p, hsa-miR-548z, hsa-miR-548h-3p, hsa-miR-548ae-3p, hsa-miR-548ac, hsa-miR-548d-3p, hsa-miR-548aj-3p, hsa-miR-548ah-3p, hsa-miR-548aq-3p, hsa-miR-548x-3p

microRNA set: C3orf30
